GO term: L-asparagine biosynthetic process
Species: Arabidopsis thaliana
Database: Gene Ontology annotations
Description: The chemical reactions and pathways resulting in the formation of asparagine, (2S)-2-amino-3-carbamoylpropanoic acid.
Identifier: GO:0070981
Synonyms: L-asparagine anabolism; L-asparagine biosynthesis; L-asparagine formation; L-asparagine synthesis
Parent terms: is a aspartate family amino acid biosynthetic process
Aspect: biological process
Evidence codes: IBA biological aspect of ancestor; IEA electronic annotation; IGI genetic interaction

Genes annotated directly (3):
- ASN1 (glutamine-dependent asparagine synthase 1): involved in, IGI PMID:12805621; IEA; IBA
- ASN3 (asparagine synthetase 3): involved in, IEA; IBA
- ASN2 (asparagine synthetase 2): involved in, IEA; IBA
